PMC2430971-1476-4598-7-49-S3.xls-Sheet1-Genes Common To SAGE Oligo Microarrays And Our ER-alpha GATA3 Meta-Analyses Comparison List GATA3
Homo sapiens, Enrichr library Rummagene transcription factors

Study: PMC2430971
Set type: gene sets mined from supplementary tables of open-access papers
Resource: https://rummagene.com/

Genes (26):
- ABCA3 (ATP binding cassette subfamily A member 3)
- AGR2 (anterior gradient 2, protein disulphide isomerase family member)
- ALCAM (activated leukocyte cell adhesion molecule)
- ANXA9 (annexin A9)
- AR (androgen receptor)
- CCND1 (cyclin D1)
- CELSR2 (cadherin EGF LAG seven-pass G-type receptor 2)
- ESR1 (estrogen receptor 1)
- FBP1 (fructose-bisphosphatase 1)
- FOXA1 (forkhead box A1)
- GATA3 (GATA binding protein 3)
- KRT18 (keratin 18)
- LRIG1 (leucine rich repeats and immunoglobulin like domains 1)
- MUC1 (mucin 1, cell surface associated)
- MYB (MYB proto-oncogene, transcription factor)
- NAT1 (N-acetyltransferase 1)
- NAT2 (N-acetyltransferase 2)
- PLAT (plasminogen activator, tissue type)
- QDPR (quinoid dihydropteridine reductase)
- RAB31 (RAB31, member RAS oncogene family)
- RNASE4 (ribonuclease A family member 4)
- SCUBE2 (signal peptide, CUB domain and EGF like domain containing 2)
- TFF1 (trefoil factor 1)
- TPBG (trophoblast glycoprotein)
- UGCG (UDP-glucose ceramide glucosyltransferase)
- XBP1 (X-box binding protein 1)
